# kappa-type opioid receptor binding (GO:0031851)

Organism: Mus musculus
Source: miEAA, GO Annotations indirect mature

microRNAs (3):
mmu-miR-34b-5p, mmu-miR-425-5p, mmu-miR-7b-5p
